# Tissue expression cluster 14: Adipose tissue - Angiogenesis

Organism: Homo sapiens
Source: Human Protein Atlas

Genes (418):
CRIM1, TM4SF18, COL3A1, BTNL9, RAP1B, SPRY2, GPBAR1, ITGB1BP1, CLEC3B, RBP7, PLAU, ACLY, MMRN2, ADGRF5, CSF3, MMRN1, PLTP, ADAMTS9, SLCO4A1, ARID5B, ZNF366, RBPJ, PLSCR1, BCL6B, ATOH8,
TXNIP, TIMP4, SLIT3, ECSCR, EVI5, MAP3K3, SLC19A3, IL1R1, ISM1, ROBO4, MYCT1, SKP2, PEAR1, COL5A2, CTSC, SPRY1, ADAMTS8, PTPRM, RAMP3, TNFSF10, PALM2AKAP2, GPR146, FNDC3B, PGS1, ITIH5,
PECAM1, HAS2, ZNF697, STAT5A, RAMP2, TMEM204, MOCS1, DOCK6, ACVRL1, GDF6, STARD8, COX4I2, SVEP1, CALHM5, PROCR, DPRX, CSF2RA, FKBP9, TNN, VCAN, ADCY4, LOXL3, ANGPT1, GGT5, GALNT15,
PCOLCE2, ARHGEF15, SDCBP, FADS3, ACKR3, F2RL3, GNB4, ENSG00000291313, CCL18, IKBIP, ADRB1, ADGRD1, SASH1, EHD4, AQP7B, CFLAR, A4GALT, NOD1, TIE1, ICAM1, LGALS12, QSOX1, STS, COL15A1, PDE3B,
OLFML2B, CCL23, ESYT1, PTPRB, CRK, ARAP3, FSTL1, PRX, LATS2, PLAGL1, PNPLA2, THBD, CYGB, PLSCR4, CAV2, MMP19, ATP10A, ADAMTS6, STOM, FOLR2, GXYLT1, HBEGF, ADGRG6, MAFF, SMAD6,
MET, SEMA3G, ZNF354B, SRPX2, FFAR3, BCORL1, RBMS3, ESAM, RBMS2, ASAP1, GSC, NOTCH3, PRKAR2B, ANGPTL1, HIPK3, EBF2, LRRC70, THBS1, VEGFD, CTSL, FCN3, BMP6, ACACB, PPARG, RGCC,
BMP1, TP53I11, CD93, TMEM255B, TIMP3, CD248, PLVAP, LAMC1, CSF1, YES1, CEMIP2, ALOX15, FAM124B, BCAM, A2M, GARRE1, ACKR2, PKN3, RBMS1, FN1, LYVE1, LIPE, FCGR2A, SOX17, CD36,
COLEC12, P4HA1, ACSL4, ANKS1A, FMO2, ADGRL4, ADAMTS15, ERG, CLEC14A, DOCK11, SHROOM4, CDH5, FGD5, PRXL2C, MAP1LC3C, ADM, CASKIN2, ADAMTS4, ACKR1, TNFAIP1, LITAF, WSB1, RAPGEF3, EDN1, DCUN1D3,
EPHA3, LAMP1, SPAAR, ACVR1C, KIAA0040, NOTCH4, LURAP1L, MAN1A1, GJC1, VSIG4, HTR1B, SPRY4, SEPTIN11, ZNFX1, AMOTL2, DSE, ANGPT2, FBN1, COL4A2, SLCO2A1, MS4A4A, SPX, ARHGAP31, CDC42EP2, SNAI1,
COL4A1, RIPOR1, CD55, ARHGAP29, CAV1, CD209, TMEM35B, CAVIN2, SOCS3, OSMR, RRAGC, PLEKHG2, GNG11, CTHRC1, TRARG1, ITSN1, SLC29A1, IDO1, TMTC1, FBLN2, JCAD, GFPT2, CXCL3, LHFPL6, FABP4,
CD276, USHBP1, CPNE8, NID1, SERPINH1, STARD13, ABL2, NRP1, TWIST1, SIAH1, NEDD9, BCAR3, LAMB1, DIPK2B, TEK, HIP1, BMPER, WNT11, INMT, PHLDB2, MIER2, PLIN4, SUSD2, TNFAIP6, GABRE,
DEPP1, FLT4, AIFM2, KIF26A, MEOX2, PTPN12, S1PR1, OR51E1, ADIPOQ, TFPI, TGFBR1, PML, ANXA5, HSPA12B, ZBTB16, GJA5, EXT2, MOGAT1, HMGB3, PDGFRB, CHSY1, LUM, C8orf58, FSTL3, VEGFC,
MEDAG, FAM89A, CYP4Z1, TMEM88, CD34, TM4SF1, CYP4B1, AQP7, PLIN1, TNFRSF8, THSD1, DLC1, VWF, CPM, SRPX, EGFL7, CIDEC, TGFBI, P3H1, AFAP1L1, FAP, STEAP4, FASN, PLOD2, VGLL3,
MSN, CCL2, WARS1, GJA4, CIDEA, SCN9A, TBX4, PTX3, KDR, FRMD4A, TRGV9, COL5A3, LOXL2, ADAMTS2, GYG2, AVPR2, LGMN, SLC39A13, SESTD1, LEP, IGFBP3, INHBB, DLL4, EPAS1, LOX,
CRISPLD2, EBF1, F2R, LVRN, ADRA2B, COLGALT1, TINAGL1, NOSTRIN, AGTR1, SERPINE1, GPR4, ITGA3, CD300LG, KANK3, ID1, PALMD, PLXND1, FAM241A, NMB, TBX2, SHE, IL18R1, ENPP1, PDPN, GALNT18,
APOLD1, IL6, LPL, OPN3, RASIP1, PHLDB1, LRRC32, MTARC1, COL21A1, SOX18, FZD4, TCIM, ENG, ADAMTSL4, SLC39A1, PICALM, TMED7-TICAM2, IL33R, HAS1, GPR34, LIF, NAGA, SHC1, IL3RA, IDO2,
CYTH3, CLEC1A, AHR, EBF3, PCDH12, KLF6, ADAMTS12, PDGFB, SELP, CTSB, TRAM2, PXN, JAG1, MEOX1, MFAP5, TGFBR2, TNMD, CYYR1
